Cell type: Myocytes, Skeletal muscle
Species: Sus scrofa
Database: singleCellBase
Papers: Association Analysis of Single-Cell RNA Sequencing and Proteomics Reveals a Vital Role of Ca 2+ Signaling in the Determination of Skeletal Muscle Development Potential
Tissue: Skeletal muscle

Markers, PMID 32331484 (3):
- ACTA1 (actin alpha 1, skeletal muscle)
- TNNT1 (troponin T1, slow skeletal type)
- TPM1 (tropomyosin 1)
